Organism: Homo sapiens
Source: Harmonizome dataset GeneSigDB Published Gene Signatures
Set type: PubMedID
Association: gene-PubMedID associations by PubMedID of publication reporting gene signature
Measurement: association by data aggregation

Genes (11):
- ALDH1A3 (aldehyde dehydrogenase 1 family member A3)
- CDH1 (cadherin 1)
- FBN1 (fibrillin 1)
- PTGER2 (prostaglandin E receptor 2)
- SELENOP (selenoprotein P)
- AOX1 (aldehyde oxidase 1)
- BDKRB2 (bradykinin receptor B2)
- DCN (decorin)
- IL1B (interleukin 1 beta)
- S100A14 (S100 calcium binding protein A14)
- ANGPT1 (angiopoietin 1)

Gene set: 19584277-Table1
Study: PMID:19584277
Link: http://genesigdb.org/genesigdb/signaturedetail.jsp?signatureId=19584277-Table1
